Organism: Homo sapiens
Source: Probes & Drugs

Targets (5):
- OXTR (oxytocin receptor): inhibitor, antagonist; biochemical pActivity 7.8; cellular pActivity 7.72
- AVPR1A (arginine vasopressin receptor 1A): inhibitor, antagonist; biochemical pActivity 7.0; cellular pActivity 7.23
- GPR65 (G protein-coupled receptor 65): cellular pActivity 5.62
- AVPR2 (arginine vasopressin receptor 2): inhibitor, antagonist; biochemical pActivity 5.9; cellular pActivity 6.52
- AVPR1B (arginine vasopressin receptor 1B): antagonist; biochemical pActivity 8.85; cellular pActivity 8.77; drug target

Compound: NELIVAPTAN
